# phosphatidylinositol kinase activity

Organism: Saccharomyces cerevisiae S288C
Source: Gene Ontology annotations
Aspect: molecular function
Evidence codes: IEA electronic annotation

Catalysis of the reaction: ATP + a phosphatidylinositol = ADP + a phosphatidylinositol phosphate.

Genes annotated directly (2):
- FAB1 (1-phosphatidylinositol-3-phosphate 5-kinase): enables, IEA
- MSS4 (1-phosphatidylinositol-4-phosphate 5-kinase): enables, IEA

Further genes annotated to more specific terms (6):
ARG82, TOR2, LSB6, VPS34, PIK1, STT4

Identifier: GO:0052742
Synonyms: 1-phosphatidylinositol kinase activity
Parent terms: is a lipid kinase activity; is a phosphotransferase activity, alcohol group as acceptor
Child terms with annotated genes: 1-phosphatidylinositol-3-phosphate 5-kinase activity (1); 1-phosphatidylinositol 4-kinase activity (4); 1-phosphatidylinositol-3-kinase activity (2); 1-phosphatidylinositol-4-phosphate 5-kinase activity (1); 1-phosphatidylinositol-4,5-bisphosphate 3-kinase activity (1)
